# P5.p hermaphrodite

Organism: Caenorhabditis elegans
Source: Alliance of Genome Resources curated wild-type expression

descendent cell of post-embryonic blast cell P5, posterior, in hermaphrodite.

Genes expressed here (70):
- alg-1 (Protein argonaute-1): (Nematoda Life Stage, in situ reporter) PMID:19627982
- alx-1 (Apoptosis-linked gene 2-interacting protein X 1): (Nematoda Life Stage, in situ reporter) PMID:16236769
- apr-1 (Adenomatous polyposis coli protein;Adenomatous polyposis coli protein-related protein 1): (Nematoda Life Stage, immunohistochemistry) PMID:10766743
- atg-4.1 (Cysteine protease atg-4.1): (Nematoda Life Stage, in situ reporter) PMID:17244357
- bar-1 (Beta-catenin/armadillo-related protein 1): (Nematoda Life Stage, immunohistochemistry) PMID:9716532
- cdf-1 (Cation diffusion facilitator family protein 1;Zinc transporter 1): (Nematoda Life Stage, in situ reporter) PMID:12015965
- ceh-20 (Homeobox protein ceh-20): (Nematoda Life Stage, in situ reporter) PMID:15750187; (Nematoda Life Stage, in situ reporter) PMID:19643105; 1 more
- cki-1 (Cyclin-dependent kinase inhibitor 1): (Nematoda Life Stage, in situ reporter) PMID:17251264; (Nematoda Life Stage, in situ reporter) PMID:9716524
- cki-2 (Cyclin-dependent kinase inhibitor domain-containing protein): (Nematoda Life Stage, in situ reporter) PMID:19597327
- dab-1 (PID domain-containing protein): (Nematoda Life Stage, in situ reporter) PMID:14630941
- daf-12 (Nuclear hormone receptor HR3;Nuclear hormone receptor family member daf-12): (Nematoda Life Stage, in situ reporter) PMID:10859169
- ddb-1 (DNA damage-binding protein 1): (Nematoda Life Stage, in situ reporter) PMID:17145765
- dep-1 (Receptor-type tyrosine-protein phosphatase dep-1): (Nematoda Life Stage, in situ reporter) PMID:15901674
- dpl-1 (Transcription factor dpl-1): (Nematoda Life Stage, immunohistochemistry) PMID:11463372
- dpy-22 (Mediator of RNA polymerase II transcription subunit 12): (Nematoda Life Stage, in situ reporter) PMID:12441291
- dre-1 (F-box domain-containing protein;F-box protein dre-1): (Nematoda Life Stage, in situ reporter) PMID:17336909
- ect-2 (Protein ECT2): (Nematoda Life Stage, in situ reporter) PMID:16170304
- egl-17 (uncharacterized protein): (Nematoda Life Stage, in situ reporter) PMID:14752159
- egl-18 (Putative transcription factor egl-18): (Nematoda Life Stage, in situ reporter) PMID:12399309
- eor-1 (C2H2-type domain-containing protein;Zinc finger protein): (Nematoda Life Stage, in situ reporter) PMID:12130541
- eor-2 (EOR-2): (Nematoda Life Stage, in situ reporter) PMID:12130541
- eps-8 (SAM domain-containing protein;SH3 domain-containing protein): (Nematoda Life Stage, in situ reporter) PMID:16688213
- evl-20 (ADP-ribosylation factor-like protein 2): (Nematoda Life Stage, in situ reporter) PMID:12015966
- gon-14 (HAT C-terminal dimerization domain-containing protein): (Nematoda Life Stage, in situ reporter) PMID:16322520
- lag-2 (Protein lag-2): (Nematoda Life Stage, in situ reporter) PMID:14960273
- let-23 (Receptor tyrosine-protein kinase let-23;receptor protein-tyrosine kinase): (Nematoda Life Stage, in situ reporter) PMID:8612272; (Nematoda Life Stage, immunohistochemistry) PMID:10359617
- let-418 (Protein let-418): (Nematoda Life Stage, in situ reporter) PMID:11076750
- let-502 (Rho-associated protein kinase let-502): (Nematoda Life Stage, in situ reporter) PMID:22975323
- let-60 (Ras protein let-60): (Nematoda Life Stage, in situ reporter) PMID:9533963
- let-7 (ncRNA): (L3 larva Ce, in situ reporter) PMID:16217741
- let-765 (Protein strawberry notch homolog): (Nematoda Life Stage, in situ reporter) PMID:20230814
- lin-11 (Protein lin-11): (Nematoda Life Stage, in situ reporter) PMID:12736204; (Nematoda Life Stage, in situ reporter) PMID:16239437; 1 more
- lin-12 (lin-12/Notch intracellular domain): (Nematoda Life Stage, in situ reporter) PMID:9671583; (Nematoda Life Stage, in situ reporter) PMID:23305862; 1 more
- lin-14 (Protein lin-14): (Nematoda Life Stage, immunohistochemistry) PMID:2922060; (Nematoda Life Stage, immunohistochemistry) PMID:1916265
- lin-25 (Protein lin-25): (Nematoda Life Stage, immunohistochemistry) PMID:9806929
- lin-31 (Protein lin-31): (Nematoda Life Stage, immunohistochemistry) PMID:11102360; (Nematoda Life Stage, immunohistochemistry) PMID:9604932
- lin-35 (Retinoblastoma-like protein homolog lin-35): (Nematoda Life Stage, immunohistochemistry) PMID:9875852
- lin-36 (Protein lin-36): (Nematoda Life Stage, in situ reporter) PMID:10393123
- lin-39 (Homeobox protein lin-39): (Nematoda Life Stage, in situ reporter) PMID:8101474; (Nematoda Life Stage, in situ reporter) PMID:16412617; 3 more
- lin-4 (ncRNA): (Nematoda Life Stage, in situ reporter) PMID:16217741
- lin-53 (putative histone-binding protein lin-53): (Nematoda Life Stage, in situ reporter) PMID:9875852
- lip-1 (Dual specificity protein phosphatase lip-1): (Nematoda Life Stage, expression assay) PMID:18700817; (Nematoda Life Stage, in situ reporter) PMID:11161219; 1 more
- mir-48 (ncRNA): (L3 larva Ce, in situ reporter) PMID:16217741
- mir-61 (ncRNA): (Nematoda Life Stage, in situ reporter) PMID:16239437; (Nematoda Life Stage, in situ reporter) PMID:19235721
- mir-84 (ncRNA): (Nematoda Life Stage, in situ reporter) PMID:15766527
- nhr-25 (Nuclear hormone receptor family member nhr-25): (Nematoda Life Stage, in situ reporter) PMID:15314147
- osm-11 (Notch ligand osm-11): (Nematoda Life Stage, immunohistochemistry) PMID:18700817; (Nematoda Life Stage, in situ reporter) PMID:18700817
- pak-1 (Serine/threonine-protein kinase pak-1): (Nematoda Life Stage, in situ reporter) PMID:23019370
- plx-1 (Sema domain-containing protein): (Nematoda Life Stage, in situ reporter) PMID:11959816; (Nematoda Life Stage, in situ reporter) PMID:15716342; 1 more
- pry-1 (Axin-like protein pry-1): (Nematoda Life Stage, in situ reporter) PMID:12023307
- puf-8 (PUM-HD domain-containing protein): (Nematoda Life Stage, in situ reporter) PMID:16908630
- ref-2 (Zinc finger transcription factor ref-2): (Nematoda Life Stage, immunohistochemistry) PMID:12091304
- sel-1 (S5 DRBM domain-containing protein): (Nematoda Life Stage, immunohistochemistry) PMID:9043078
- sel-2 (Putative neurobeachin homolog): (Nematoda Life Stage, in situ reporter) PMID:17215302
- sel-8 (Protein lag-3): (Nematoda Life Stage, in situ reporter) PMID:10884418
- sem-4 (Spalt-like protein sem-4): (Nematoda Life Stage, in situ reporter) PMID:10926783
- sem-5 (Sex muscle abnormal protein 5): (Nematoda Life Stage, in situ reporter) PMID:16495308
- set-1 (Histone-lysine N-methyltransferase set-1;SET domain-containing protein): (Nematoda Life Stage, in situ reporter) PMID:12119097
- set-16 (PHD-type domain-containing protein): (Nematoda Life Stage, in situ reporter) PMID:20188723
- set-2 (Histone-lysine N-methyltransferase set-2): (Nematoda Life Stage, in situ reporter) PMID:17967446; (Nematoda Life Stage, in situ reporter) PMID:20188723
- smo-1 (Small ubiquitin-related modifier): (Nematoda Life Stage, in situ reporter) PMID:15466489
- smp-1 (Sema domain-containing protein;Semaphorin-1A): (Nematoda Life Stage, in situ reporter) PMID:15936335
- sop-3 (Mediator complex subunit 1;Mediator of RNA polymerase II transcription subunit 1.1): (Nematoda Life Stage, in situ reporter) PMID:11171401
- sur-2 (Mediator of RNA polymerase II transcription subunit 23): (Nematoda Life Stage, in situ reporter) PMID:7557379
- sur-5 (Acetoacetyl-CoA synthetase): (Nematoda Life Stage, in situ reporter) PMID:9671465
- trr-1 (Transcription-associated protein 1): (Nematoda Life Stage, immunohistochemistry) PMID:15068795
- unc-62 (Homeobox protein unc-62): (Nematoda Life Stage, in situ reporter) PMID:17244357; (Nematoda Life Stage, in situ reporter) PMID:19643105
- vav-1 (Protein vav;Protein vav-1): (Nematoda Life Stage, in situ reporter) PMID:16239437
- vrk-1 (Serine/threonine-protein kinase VRK1): (Nematoda Life Stage, in situ reporter) PMID:19679119
- wdr-5.1 (WD repeat-containing protein wdr-5.1): (Nematoda Life Stage, in situ reporter) PMID:17967446

Identifier: WBbt:0008121
Parent terms: is a P5.p; is a vulval precursor cell
